Organism: Homo sapiens
Source: Gene Ontology annotations
Aspect: biological process
Evidence codes: IDA direct assay

Genes annotated directly (1):
- HCCS (holocytochrome c synthase): involved in, IDA PMID:39766190

GO term: cytochrome c biosynthetic process
The chemical reactions and pathways resulting in the formation of cytochrome c.
Identifier: GO:1903607
Synonyms: cytochrome c anabolism; cytochrome c biosynthesis; cytochrome c formation; cytochrome c synthesis
Parent terms: is a cytochrome biosynthetic process; is a cytochrome c metabolic process
